Infant Leukemia
Homo sapiens, Enrichr library DisGeNET

Set type: genes associated with a disease
Resource: https://www.disgenet.org

Genes (23):
ALL1 FUT1 KMT2A IGF2 PTBP2 CD19 BCR AFF3 PTBP1 NAT2 FLT3 ETV6 HPRT1 AFF1 SLCO6A1 CD34 AFF4 MPO BCL2 CD22 GSTK1 TNF NQO1
